# cell periphery

Organism: Candida parapsilosis CDC317
Source: Gene Ontology annotations
Aspect: cellular component
Evidence codes: IDA direct assay; IEA electronic annotation

The broad region around and including the plasma membrane of a cell, encompassing the cell cortex (inside the cell), the plasma membrane, and any external encapsulating structures.

Genes annotated directly (4):
- HBT1: located in, IDA PMID:28827635
- HBT2: located in, IDA PMID:28827635
- HBT3: located in, IDA PMID:28827635
- HBT4: located in, IDA PMID:28827635

Genes annotated directly: located in, IEA (4):
CPAR2_208160, CPAR2_208190, ISC1, RSP5

Further genes annotated to more specific terms (96):
- PMR1 (Ca(2+)/Mn(2+)-transporting P-type ATPase)
- GPA2 (guanine nucleotide-binding protein subunit alpha)
- BMH1 (14-3-3 family protein)
- IQG1 (Iqg1p)
- CDC24 (Rho family guanine nucleotide exchange factor)
- COF1 (cofilin)
- CPAR2_206890 (uncharacterized protein)
- CTR2 (low-affinity Cu transporter)
- SSO2 (syntaxin)
- SEP7 (septin)
- ARC18 (Arc18p)
- TPM2 (tropomyosin)
- MYO1 (myosin 1)
- CPAR2_205920 (uncharacterized protein)
- CDC42 (Rho family GTPase)
- BEM1 (phosphatidylinositol-3-phosphate-binding protein)
- CHO2 (phosphatidylethanolamine N-methyltransferase)
- SEC8 (exocyst subunit)
- CHC1 (clathrin heavy chain)
- KIN2 (serine/threonine protein kinase)
- OLE1 (stearoyl-CoA 9-desaturase)
- CAS4 (Cas4p)
- KIP2 (Kip2p)
- MYO2 (myosin 2)
- FTH1 (Fth1p)
- DNM1 (dynamin-related GTPase)
- GIN4 (protein kinase)
- CPAR2_805730 (uncharacterized protein)
- DBF2 (serine/threonine-protein kinase)
- HOF1 (formin-binding protein)
- TPD3 (protein phosphatase 2A structural subunit)
- PTR2 (Ptr2p)
- CPAR2_214020 (epsin)
- MLC1 (Mlc1p)
- RAS1 (Ras family GTPase)
- PFY1 (profilin)
- RHO3 (Rho family GTPase)
- ARE2 (sterol acyltransferase)
- HST6 (ATP-binding cassette alpha-factor transporter)
- ARP2 (actin-related protein 2)
- MYO5 (myosin 5)
- CST20 (mitogen-activated protein kinase kinase kinase kinase)
- SAC7 (Sac7p)
- TSC11 (TORC2 complex subunit)
- CPAR2_201560 (SNAP receptor)
- GLC7 (type 1 serine/threonine-protein phosphatase catalytic subunit)
- FKS1
- FMP45 (Fmp45p)
- CPAR2_701510 (uncharacterized protein)
- ARC15 (Arc15p)
- LRO1 (phospholipid:diacylglycerol acyltransferase)
- RVS161 (amphiphysin-like protein)
- RVS167 (amphiphysin)
- BNI1 (formin)
- LSP1 (lipid-binding protein)
- SEC6 (SNARE-binding exocyst subunit)
- CPAR2_104330 (uncharacterized protein)
- CBK1 (serine/threonine protein kinase)
- SAC6 (fimbrin)
- CPAR2_805630 (FTR1 family protein)
- MOB1 (Mob1p)
- RGD1 (Rgd1p)
- CDC12 (septin)
- FLC2 (flavin adenine dinucleotide transporter)
- CPAR2_212860 (sugar porter family MFS transporter)
- ERG11 (sterol 14-demethylase)
- CPAR2_107070 (nucleoporin)
- CPAR2_400520 (F-actin-capping protein subunit beta)
- FTH2 (Fth2p)
- SEC2 (guanine nucleotide exchange factor)
- CRN1 (Crn1p)
- MOB2 (Mob2p)
- CPAR2_400430 (clathrin light chain)
- CPAR2_802240 (uncharacterized protein)
- STE3 (Ste3p)
- RHO1 (Rho family GTPase)
- WAL1 (actin-binding protein)
- CMP1 (calcineurin catalytic subunit A)
- ACT1 (actin)
- ECM7 (Ecm7p)
- CDC3 (septin)
- KAR2 (Hsp70 family ATPase)
- LRG1 (Lrg1p)
- CPAR2_704020 (Arf family guanine nucleotide exchange factor)
- APM4 (Apm4p)
- FET3
- CDC14 (phosphoprotein phosphatase)
- ARP3 (actin-related protein 3)
- STE11 (mitogen-activated protein kinase kinase kinase)
- YPT31 (Rab family GTPase)
- BOI2 (Boi2p)
- CDC10 (septin)
- ROM2 (Rho family guanine nucleotide exchange factor)
- AGE1 (Age1p)
- SAC1 (phosphatidylinositol-3-phosphatase)
- CPAR2_400550 (clathrin light chain)

Identifier: GO:0071944
Parent terms: is a cellular anatomical structure
Child terms with annotated genes: plasma membrane (29); cell cortex (77)
